Organism: Aspergillus nidulans FGSC A4
Source: Gene Ontology annotations
Aspect: molecular function
Evidence codes: IEA electronic annotation

Genes annotated directly (1):
- ANIA_05061 (protein xgeB): enables, IEA

Further genes annotated to more specific terms (3):
- ANIA_00245 (protein engA)
- ANIA_03883 (glycoside hydrolase family 16 protein)
- xgeA (putative endoglucanase)

GO term: beta-glucanase activity
Catalysis of the hydrolysis of linkages in beta-D-glucans; beta-glucans are polysaccharides of D-glucose monomers linked by beta-glycosidic bonds.
Identifier: GO:0052736
Synonyms: beta-D-glucanase activity
Parent terms: is a hydrolase activity, hydrolyzing O-glycosyl compounds
Child terms with annotated genes: xyloglucan-specific endo-beta-1,4-glucanase activity (1); endo-1,3(4)-beta-glucanase activity (3)
